# Burkitt's lymphoma

Organism: Homo sapiens
Source: Enrichr library Rare Diseases AutoRIF ARCHS4 Predictions
Set type: genes associated with a disease
Resource: https://amp.pharm.mssm.edu/geneshot/

Genes (200):
TEP1, NFKB1, EML3, SPI1, HLA-B, PRKCD, MAN2B1, TYK2, DOK3, NCF1C, LRCH4, WIPF1, WAS, TLR2, TMC8, NCF2, DOCK2, LITAF, RASAL3, OGFR, ARHGEF1, TMC6, STXBP2, ZDHHC18, TNFRSF1B,
NLRC5, LAPTM5, ARHGAP27, IL17RA, CCDC88B, IRF1, CYBC1, CYTH4, PPP1R18, RUNX3, ABCA7, GBP2, PTPN6, ADAM8, RAB35, RIN3, MYD88, ARHGAP45, STAT5A, CSF2RB, RPS6KA1, NADK, CYTH1, CDC42SE1, GAK,
ARHGAP9, SEPTIN9, MYO1G, APOBR, PIK3AP1, GMIP, ARHGEF2, GNAI2, OSCAR, CD53, RAC2, MOB3A, ARRB2, ELL, CD4, DEF6, PLEKHO1, NCKAP1L, NBEAL2, TNFRSF14, VSIR, MAPKAPK2, ADCY7, ITGAX, UNC13D,
HELZ2, CORO1A, IRF5, SBNO2, PPM1M, FBRS, HCK, SHKBP1, BCL3, CRTC2, PTK2B, SH3BP1, DOCK8, CARMIL2, RNF19B, TCIRG1, LILRB3, DENND4B, VAV1, SASH3, SUN2, MYO9B, NFKB2, COTL1, JAK3,
SLC15A3, CSK, RHOG, TNIP1, AOAH, RELT, LGALS9, NCF1, CTSS, CARD11, PSD4, SELPLG, NCF4, TRIM25, NFKBIE, STX11, LCP2, CD37, RELB, EFHD2, TAP1, EHBP1L1, PILRA, NOD2, GRK6,
HCLS1, AP5B1, PPP6R1, LILRB2, FERMT3, UNC93B1, ELF4, INPP5D, GRK2, CD48, HLA-C, ARAP1, HLA-DRB1, PIK3R5, APBB1IP, ALOX5, PARVG, LSP1, EVI2B, SMAP2, DNM2, ARHGAP25, MX2, STAT6, MAP4K1,
LCP1, RASGRP2, CYBA, ZC3H12A, RFTN1, TRAF1, RASSF5, KLF13, ARHGAP4, IRF9, IL4R, ADGRE5, EHD1, VASP, ICAM3, THEMIS2, IL10RA, PRMT2IP, LYN, UBALD2, OAS2, SIPA1, FGR, MGAT1, STK40,
FMNL1, MYO1F, TNFAIP2, AKNA, TFEB, IKZF1, GPSM3, PLEKHO2, PLCB2, IRF7, PIK3CD, NRROS, TYMP, PARP10, RAPGEF1, IL16, NCF1B, HLA-A, ATP2A3, FNBP1, TGFB1, ARHGAP30, LILRB1, HLA-E, DENND1C
